microRNA set: HIV
Species: Homo sapiens
Database: miEAA, MNDR precursor

microRNAs (11):
- hsa-mir-101-1
- hsa-mir-101-2
- hsa-mir-155
- hsa-mir-21
- hsa-mir-217
- hsa-mir-221
- hsa-mir-222
- hsa-mir-223
- hsa-mir-29a
- hsa-mir-9-1
- hsa-mir-9-2
